Organism: Danio rerio
Source: Gene Ontology annotations
Aspect: biological process
Evidence codes: IGI genetic interaction; IMP mutant phenotype

Genes annotated directly (9):
- klhl41a (kelch like family member 41a): acts upstream of or within, IGI with ZFIN:ZDB-MRPHLNO-140213-5, ZFIN:ZDB-MRPHLNO-140213-7 PMID:30986853; IGI with ZFIN:ZDB-MRPHLNO-140213-5, ZFIN:ZDB-MRPHLNO-140213-7, ZFIN:ZDB-MRPHLNO-210623-1 PMID:30986853
- klhl41b (kelch like family member 41b): acts upstream of or within, IGI with ZFIN:ZDB-MRPHLNO-140213-5, ZFIN:ZDB-MRPHLNO-140213-7 PMID:30986853; IGI with ZFIN:ZDB-MRPHLNO-140213-5, ZFIN:ZDB-MRPHLNO-140213-7, ZFIN:ZDB-MRPHLNO-210623-1 PMID:30986853
- mgat1b (alpha-1,3-mannosyl-glycoprotein 2-beta-N-acetylglucosaminyltransferase b): acts upstream of or within, IMP PMID:37998752
- neb (nebulin): acts upstream of or within, IGI with ZFIN:ZDB-GENO-240607-4 PMID:36661122; IGI with ZFIN:ZDB-GENO-240607-5 PMID:36661122; IMP PMID:36661122
- nrap (nebulin-related anchoring protein): acts upstream of or within, IGI with ZFIN:ZDB-MRPHLNO-140213-5, ZFIN:ZDB-MRPHLNO-140213-7, ZFIN:ZDB-MRPHLNO-210623-1 PMID:30986853; IGI with ZFIN:ZDB-GENO-240607-4 PMID:36661122; IGI with ZFIN:ZDB-GENO-240607-5 PMID:36661122
- rbm24a (RNA binding motif protein 24a): acts upstream of or within, IMP PMID:22345307
- rttn (rotatin): acts upstream of or within, IMP PMID:36970983
- smyd2a (SET and MYND domain containing 2a): acts upstream of or within, IMP PMID:22241783
- styxl2 (serine/threonine/tyrosine interacting like 2): acts upstream of or within, IMP PMID:38829202

Further genes annotated to more specific terms (5):
- mylka (myosin, light chain kinase a)
- obscna (obscurin, cytoskeletal calmodulin and titin-interacting RhoGEF a)
- thraa (thyroid hormone receptor alpha a)
- thrab (thyroid hormone receptor alpha b)
- ttn.1 (titin, tandem duplicate 1)

GO term: regulation of sarcomere organization
Any process that modulates the rate, frequency or extent of myofibril assembly by organization of muscle actomyosin into sarcomeres. The sarcomere is the repeating unit of a myofibril in a muscle cell, composed of an array of overlapping thick and thin filaments between two adjacent Z discs.
Identifier: GO:0060297
Synonyms: regulation of sarcomere organisation
Parent terms: is a regulation of actomyosin structure organization; is a regulation of supramolecular fiber organization
Regulates: regulates sarcomere organization
Child terms with annotated genes: positive regulation of sarcomere organization (6)
